# intracellularly cAMP-activated cation channel activity

Organism: Rattus norvegicus
Source: Gene Ontology annotations
Aspect: molecular function
Evidence codes: IBA biological aspect of ancestor; IDA direct assay; IEA electronic annotation; ISO sequence orthology; ISS sequence or structural similarity

Enables the transmembrane transfer of a cation by a channel that opens when intracellular cAMP has been bound by the channel complex or one of its constituent parts.

Genes annotated directly (9):
- Cnga1 (cyclic nucleotide gated channel subunit alpha 1): enables, ISS; IBA; ISO
- Cnga2 (cyclic nucleotide gated channel subunit alpha 2): enables, IDA PMID:10377344; IDA PMID:15134638; IDA PMID:1697649; IDA PMID:22786723; 1 more
- Cnga3 (cyclic nucleotide gated channel subunit alpha 3): enables, IBA; IEA; ISO
- Cnga4 (cyclic nucleotide gated channel subunit alpha 4): enables, IDA PMID:10377344; IDA PMID:15134638; IDA PMID:22786723; IBA
- Cngb1 (cyclic nucleotide gated channel subunit beta 1): enables, IDA PMID:22786723; IBA; IEA; ISO
- Cngb3 (cyclic nucleotide gated channel subunit beta 3): enables, IBA; IEA; ISO
- Hcn1 (hyperpolarization-activated cyclic nucleotide-gated potassium channel 1): enables, ISS; IEA; ISO
- Hcn2 (hyperpolarization activated cyclic nucleotide gated potassium and sodium channel 2): enables, ISS; IEA; ISO
- Hcn4 (hyperpolarization activated cyclic nucleotide-gated potassium channel 4): enables, ISS; ISO

Shown not to apply (1):
- Hcn3 (hyperpolarization-activated cyclic nucleotide-gated potassium channel 3): enables, ISO

Identifier: GO:0005222
Synonyms: intracellular 3',5' cAMP activated cation channel activity; intracellular 3',5'-cAMP activated cation channel activity; intracellular adenosine 3',5'-cyclophosphate activated cation channel activity; intracellular cAMP activated cation channel activity; intracellular cAMP-activated cation channel activity; intracellular cyclic AMP activated cation channel activity
Parent terms: is a intracellularly cyclic nucleotide-activated monoatomic cation channel activity
